Socs2
Mus musculus, miEAA, miRTarBase mature

microRNAs (3):
mmu-miR-1198-5p, mmu-miR-122-5p, mmu-miR-124-3p
